Organism: Homo sapiens
Source: Gene Ontology annotations
Aspect: biological process
Evidence codes: IDA direct assay; NAS non-traceable author statement

Genes annotated directly (3):
- MUL1 (mitochondrial E3 ubiquitin protein ligase 1): involved in, IDA PMID:18591963
- CASP6 (caspase 6): involved in, NAS PMID:22018804
- TMEM102 (transmembrane protein 102): involved in, IDA PMID:17828305

Complexes and other annotated entities (1):
- Caspase-6 complex: involved in, NAS PMID:22018804

Further genes annotated to more specific terms (16):
- LRRK2 (leucine rich repeat kinase 2)
- HIP1R (huntingtin interacting protein 1 related)
- SIVA1 (SIVA1 apoptosis inducing factor)
- GSK3A (glycogen synthase kinase 3 alpha)
- FZD9 (frizzled class receptor 9)
- SLC25A5 (solute carrier family 25 member 5)
- BOK (BCL2 family apoptosis regulator BOK)
- ZNF205 (zinc finger protein 205)
- TMEM14A (transmembrane protein 14A)
- SLC35F6 (solute carrier family 35 member F6)
- BAK1 (BCL2 antagonist/killer 1)
- HSPA1A (heat shock protein family A (Hsp70) member 1A)
- ACAA2 (acetyl-CoA acyltransferase 2)
- BCL2L1 (BCL2 like 1)
- GSK3B (glycogen synthase kinase 3 beta)
- MPV17L (MPV17 mitochondrial inner membrane protein like)

GO term: regulation of mitochondrial outer membrane permeabilization involved in apoptotic signaling pathway
Any process that modulates the frequency, rate or extent of mitochondrial outer membrane permeabilization involved in apoptotic signaling pathway.
Identifier: GO:1901028
Synonyms: regulation of MOMP
Parent terms: is a regulation of mitochondrion organization; is a regulation of mitochondrial membrane permeability; is a regulation of transport
Regulates: regulates mitochondrial outer membrane permeabilization
Child terms with annotated genes: negative regulation of mitochondrial outer membrane permeabilization involved in apoptotic signaling pathway (10); positive regulation of mitochondrial outer membrane permeabilization involved in apoptotic signaling pathway (8)
